GO term: detection of chemical stimulus involved in sensory perception of bitter taste
Species: Bos taurus
Database: Gene Ontology annotations
Description: The series of events required for a bitter taste stimulus to be received and converted to a molecular signal.
Identifier: GO:0001580
Synonyms: bitter taste detection; perception of bitter taste, detection of chemical stimulus; perception of bitter taste, sensory transduction of chemical stimulus; sensory detection of bitter taste; sensory detection of chemical stimulus during perception of bitter taste; sensory transduction of bitter taste
Parent terms: is a detection of chemical stimulus involved in sensory perception of taste; part of sensory perception of bitter taste
Aspect: biological process
Evidence codes: IBA biological aspect of ancestor; IEA electronic annotation

Genes annotated directly: involved in, IBA (9):
- GNAT2 (G protein subunit alpha transducin 2)
- T2R12 (bitter taste receptor Bota-T2R12)
- RTP1 (receptor transporter protein 1)
- A0A3Q1LRA2
- RTP3 (receptor transporter protein 3)
- A0A3Q1ML22
- TAS2R46 (taste receptor, type 2, member 46)
- LOC782957 (taste receptor, type 2, member 46)
- RTP2 (receptor transporter protein 2)

Genes annotated directly: involved in, IBA; IEA (6):
TAS2R7 TAS2R1 TAS2R16 TAS2R39 TAS2R8 TAS2R4

Genes annotated directly: involved in, IEA (11):
- PIP (prolactin induced protein)
- TAS2R38 (taste 2 receptor member 38)
- TAS2R42 (taste receptor, type 2, member 42)
- T2R65A (bitter taste receptor Bota-T2R65A)
- LPO (lactoperoxidase)
- TAS2R60 (taste 2 receptor member 60)
- CA6 (carbonic anhydrase 6)
- T2R10C (bitter taste receptor Bota-T2R10C)
- TAS2R10 (taste receptor, type 2, member 10)
- BOTA-T2R10B (bitter taste receptor T2R10B)
- PIGR (polymeric immunoglobulin receptor)
